Organism: Mus musculus
Source: miEAA, GO Annotations indirect mature

microRNAs (2):
mmu-miR-145a-5p, mmu-miR-448-5p

microRNA set: chaperone-mediated autophagy translocation complex (GO:0061742)
